Organism: Homo sapiens
Source: miEAA, GO Annotations indirect mature

microRNAs (982):
hsa-miR-4685-5p, hsa-miR-4659b-3p, hsa-miR-519b-5p, hsa-miR-6743-5p, hsa-miR-6745, hsa-miR-4674, hsa-miR-4680-5p, hsa-miR-612, hsa-miR-4646-5p, hsa-miR-711, hsa-miR-3664-3p, hsa-miR-6751-3p, hsa-miR-6851-5p, hsa-miR-3180-5p, hsa-miR-4276, hsa-miR-6843-3p, hsa-miR-548ay-5p, hsa-miR-588, hsa-miR-4472, hsa-miR-196a-5p, hsa-miR-25-5p, hsa-miR-548o-3p, hsa-miR-1827, hsa-miR-1321, hsa-miR-548ad-3p,
hsa-miR-302e, hsa-miR-4447, hsa-miR-6848-5p, hsa-miR-30b-3p, hsa-miR-6832-5p, hsa-miR-6786-3p, hsa-miR-3689e, hsa-miR-4505, hsa-miR-4529-5p, hsa-miR-3140-3p, hsa-miR-548u, hsa-miR-3616-5p, hsa-miR-4530, hsa-miR-4462, hsa-miR-129-1-3p, hsa-miR-548as-3p, hsa-miR-664a-3p, hsa-miR-296-3p, hsa-miR-99b-3p, hsa-miR-2682-5p, hsa-miR-193a-3p, hsa-miR-3689b-3p, hsa-miR-7111-5p, hsa-miR-372-5p, hsa-let-7d-5p,
hsa-miR-219a-5p, hsa-miR-302a-5p, hsa-miR-3908, hsa-miR-7515, hsa-miR-5688, hsa-miR-4539, hsa-miR-548ak, hsa-miR-6511a-5p, hsa-miR-222-5p, hsa-miR-367-5p, hsa-miR-6746-5p, hsa-miR-149-3p, hsa-miR-7843-5p, hsa-miR-4747-5p, hsa-miR-377-5p, hsa-miR-6507-3p, hsa-miR-4468, hsa-miR-4763-3p, hsa-miR-135a-5p, hsa-miR-219a-1-3p, hsa-miR-579-3p, hsa-miR-6783-3p, hsa-miR-548aj-3p, hsa-miR-4495, hsa-miR-19b-2-5p,
hsa-miR-3202, hsa-miR-6764-3p, hsa-miR-4536-5p, hsa-miR-4764-5p, hsa-miR-6766-5p, hsa-miR-548ab, hsa-miR-6834-5p, hsa-miR-7150, hsa-miR-4733-3p, hsa-miR-217-5p, hsa-miR-6888-5p, hsa-miR-5011-5p, hsa-miR-874-5p, hsa-miR-32-5p, hsa-miR-4329, hsa-miR-6875-3p, hsa-miR-5582-5p, hsa-miR-4710, hsa-miR-5787, hsa-miR-2114-3p, hsa-miR-548ai, hsa-miR-3667-3p, hsa-miR-6721-5p, hsa-miR-1255b-2-3p, hsa-miR-4292,
hsa-miR-941, hsa-miR-3659, hsa-miR-6794-5p, hsa-miR-548ae-3p, hsa-miR-5684, hsa-miR-556-3p, hsa-miR-7847-3p, hsa-miR-4252, hsa-miR-1260a, hsa-miR-4688, hsa-miR-324-3p, hsa-miR-6507-5p, hsa-miR-7161-5p, hsa-miR-4756-5p, hsa-miR-6783-5p, hsa-miR-4738-5p, hsa-miR-103a-3p, hsa-miR-6720-5p, hsa-miR-4722-3p, hsa-miR-200b-3p, hsa-miR-4775, hsa-miR-4695-5p, hsa-miR-204-3p, hsa-miR-182-5p, hsa-miR-6828-5p,
hsa-miR-4680-3p, hsa-miR-3201, hsa-miR-4768-5p, hsa-miR-4500, hsa-miR-1238-3p, hsa-miR-221-3p, hsa-miR-6785-5p, hsa-miR-1251-3p, hsa-miR-6742-5p, hsa-miR-522-5p, hsa-miR-518f-5p, hsa-miR-484, hsa-miR-4777-5p, hsa-miR-34b-3p, hsa-miR-548c-5p, hsa-miR-608, hsa-miR-3689a-3p, hsa-miR-4452, hsa-miR-20b-5p, hsa-miR-4697-3p, hsa-miR-6847-3p, hsa-miR-101-3p, hsa-miR-519a-3p, hsa-miR-548f-3p, hsa-miR-662,
hsa-miR-526a-5p, hsa-miR-6782-3p, hsa-miR-519b-3p, hsa-miR-559, hsa-miR-6133, hsa-miR-3125, hsa-let-7g-5p, hsa-miR-18a-5p, hsa-miR-4470, hsa-miR-3163, hsa-miR-6516-5p, hsa-miR-34c-5p, hsa-miR-3689d, hsa-miR-4742-5p, hsa-miR-455-3p, hsa-miR-548g-5p, hsa-miR-4305, hsa-miR-6818-3p, hsa-miR-1286, hsa-miR-5197-5p, hsa-miR-590-5p, hsa-miR-144-5p, hsa-miR-6845-3p, hsa-miR-548ap-5p, hsa-miR-7-5p,
hsa-miR-6733-5p, hsa-miR-3187-3p, hsa-miR-3973, hsa-miR-3663-5p, hsa-miR-373-3p, hsa-miR-7851-3p, hsa-miR-4724-5p, hsa-miR-5000-5p, hsa-miR-219b-3p, hsa-miR-660-3p, hsa-miR-302c-3p, hsa-miR-590-3p, hsa-miR-199a-3p, hsa-miR-3122, hsa-miR-3606-5p, hsa-miR-4755-5p, hsa-miR-143-5p, hsa-miR-4731-5p, hsa-miR-6744-3p, hsa-miR-6165, hsa-miR-4493, hsa-miR-767-5p, hsa-miR-2116-3p, hsa-miR-221-5p, hsa-miR-7113-5p,
hsa-miR-6833-3p, hsa-miR-6506-5p, hsa-miR-509-3-5p, hsa-miR-5582-3p, hsa-miR-10a-3p, hsa-miR-548p, hsa-miR-4709-3p, hsa-miR-6734-3p, hsa-miR-154-3p, hsa-miR-25-3p, hsa-miR-6865-3p, hsa-miR-4433b-3p, hsa-miR-372-3p, hsa-miR-301a-3p, hsa-miR-130b-3p, hsa-miR-490-5p, hsa-miR-4739, hsa-miR-149-5p, hsa-miR-6747-5p, hsa-miR-4726-3p, hsa-miR-3190-5p, hsa-miR-30a-3p, hsa-miR-3666, hsa-miR-501-5p, hsa-miR-3938,
hsa-miR-325, hsa-miR-766-5p, hsa-miR-132-3p, hsa-miR-548x-5p, hsa-miR-6832-3p, hsa-miR-6780b-3p, hsa-miR-4673, hsa-miR-93-5p, hsa-miR-7154-3p, hsa-miR-1285-3p, hsa-miR-378a-5p, hsa-miR-877-3p, hsa-miR-4279, hsa-let-7g-3p, hsa-miR-4770, hsa-miR-8063, hsa-miR-454-3p, hsa-miR-1470, hsa-miR-4455, hsa-miR-6890-3p, hsa-miR-545-5p, hsa-miR-548av-3p, hsa-miR-670-3p, hsa-miR-4436b-5p, hsa-miR-7110-3p,
hsa-miR-4791, hsa-miR-4418, hsa-miR-4537, hsa-let-7c-3p, hsa-miR-935, hsa-miR-6838-5p, hsa-miR-4668-5p, hsa-miR-3689a-5p, hsa-miR-6500-3p, hsa-miR-2682-3p, hsa-miR-6811-5p, hsa-miR-5000-3p, hsa-miR-96-3p, hsa-miR-1301-3p, hsa-let-7e-5p, hsa-miR-548am-5p, hsa-miR-106a-5p, hsa-miR-4284, hsa-miR-548aa, hsa-miR-765, hsa-miR-6848-3p, hsa-miR-6717-5p, hsa-miR-2467-3p, hsa-miR-4753-3p, hsa-miR-487a-3p,
hsa-miR-6811-3p, hsa-miR-4766-5p, hsa-miR-3619-5p, hsa-miR-3119, hsa-miR-92a-3p, hsa-miR-1267, hsa-miR-548ar-3p, hsa-miR-326, hsa-miR-4784, hsa-miR-3185, hsa-miR-4436b-3p, hsa-miR-3916, hsa-miR-330-5p, hsa-miR-184, hsa-miR-142-3p, hsa-miR-4314, hsa-miR-3689b-5p, hsa-miR-21-5p, hsa-miR-1323, hsa-miR-7703, hsa-miR-335-5p, hsa-miR-6876-3p, hsa-miR-129-2-3p, hsa-miR-155-3p, hsa-miR-6890-5p,
hsa-miR-7-2-3p, hsa-miR-466, hsa-miR-146a-5p, hsa-miR-197-5p, hsa-miR-6731-5p, hsa-miR-4716-3p, hsa-miR-6796-3p, hsa-miR-6767-3p, hsa-miR-361-3p, hsa-miR-3978, hsa-miR-4758-3p, hsa-miR-548e-3p, hsa-miR-8485, hsa-miR-6075, hsa-miR-4679, hsa-miR-6088, hsa-miR-570-5p, hsa-miR-744-5p, hsa-miR-7111-3p, hsa-miR-616-5p, hsa-miR-548az-5p, hsa-miR-362-3p, hsa-miR-4720-3p, hsa-miR-548am-3p, hsa-miR-520f-3p,
hsa-miR-3183, hsa-miR-3689c, hsa-miR-4526, hsa-miR-3153, hsa-let-7a-2-3p, hsa-miR-3187-5p, hsa-miR-5093, hsa-miR-144-3p, hsa-miR-6812-5p, hsa-miR-1307-3p, hsa-miR-34a-5p, hsa-miR-133b, hsa-miR-4523, hsa-miR-5010-3p, hsa-miR-4487, hsa-miR-4668-3p, hsa-miR-4689, hsa-miR-129-5p, hsa-miR-4480, hsa-miR-548ah-3p, hsa-miR-2054, hsa-miR-1264, hsa-miR-15a-5p, hsa-miR-548as-5p, hsa-miR-4469,
hsa-miR-1302, hsa-miR-146b-5p, hsa-miR-519a-5p, hsa-miR-6735-5p, hsa-miR-15b-5p, hsa-miR-1226-3p, hsa-miR-761, hsa-miR-16-5p, hsa-miR-6872-5p, hsa-miR-3192-5p, hsa-miR-124-3p, hsa-miR-483-3p, hsa-miR-5008-5p, hsa-miR-488-3p, hsa-miR-518a-5p, hsa-miR-548s, hsa-miR-4433a-3p, hsa-miR-4658, hsa-miR-6880-5p, hsa-miR-6742-3p, hsa-miR-6770-5p, hsa-miR-4642, hsa-miR-181a-2-3p, hsa-miR-190b-5p, hsa-miR-4666b,
hsa-miR-4282, hsa-miR-643, hsa-miR-1272, hsa-miR-3924, hsa-miR-1279, hsa-miR-6817-5p, hsa-miR-4651, hsa-miR-215-5p, hsa-miR-181a-5p, hsa-miR-520c-3p, hsa-miR-15b-3p, hsa-miR-4266, hsa-miR-548n, hsa-miR-4307, hsa-miR-29b-3p, hsa-miR-658, hsa-miR-548t-3p, hsa-miR-5003-3p, hsa-miR-6808-5p, hsa-miR-619-5p, hsa-miR-19b-3p, hsa-miR-3691-3p, hsa-miR-573, hsa-miR-548y, hsa-miR-5583-5p,
hsa-miR-6825-5p, hsa-miR-3148, hsa-miR-1233-5p, hsa-miR-6727-3p, hsa-let-7i-5p, hsa-miR-6787-5p, hsa-miR-577, hsa-miR-574-3p, hsa-miR-3925-3p, hsa-miR-6747-3p, hsa-miR-4502, hsa-miR-373-5p, hsa-let-7f-5p, hsa-miR-133a-3p, hsa-miR-548h-3p, hsa-miR-3150b-3p, hsa-miR-4719, hsa-miR-6885-5p, hsa-miR-3065-3p, hsa-miR-6083, hsa-miR-3685, hsa-miR-4635, hsa-miR-331-3p, hsa-miR-4458, hsa-miR-2277-3p,
hsa-miR-548z, hsa-miR-6836-5p, hsa-miR-6815-5p, hsa-miR-16-1-3p, hsa-miR-6876-5p, hsa-miR-6739-5p, hsa-miR-192-5p, hsa-miR-4779, hsa-miR-548d-3p, hsa-miR-6819-5p, hsa-miR-3665, hsa-miR-578, hsa-miR-216b-3p, hsa-miR-1306-5p, hsa-miR-4780, hsa-miR-412-3p, hsa-miR-6806-5p, hsa-miR-338-5p, hsa-miR-128-3p, hsa-miR-125b-5p, hsa-miR-329-3p, hsa-miR-6895-3p, hsa-miR-10b-5p, hsa-miR-495-3p, hsa-miR-298,
hsa-miR-3126-5p, hsa-miR-548ba, hsa-miR-603, hsa-miR-6730-5p, hsa-miR-150-5p, hsa-miR-494-3p, hsa-miR-30e-3p, hsa-miR-1468-3p, hsa-miR-139-3p, hsa-miR-4436a, hsa-miR-548j-5p, hsa-miR-6842-3p, hsa-miR-526b-5p, hsa-miR-4691-3p, hsa-miR-545-3p, hsa-miR-6777-3p, hsa-miR-328-3p, hsa-miR-1275, hsa-miR-6878-3p, hsa-miR-6504-3p, hsa-miR-623, hsa-miR-6810-3p, hsa-miR-491-3p, hsa-miR-647, hsa-miR-548i,
hsa-miR-4672, hsa-miR-518e-5p, hsa-miR-5187-3p, hsa-miR-767-3p, hsa-miR-3646, hsa-miR-3182, hsa-miR-224-3p, hsa-miR-30c-5p, hsa-miR-940, hsa-miR-5190, hsa-miR-6823-3p, hsa-miR-4510, hsa-miR-125a-3p, hsa-miR-640, hsa-miR-3152-3p, hsa-miR-657, hsa-miR-4318, hsa-miR-599, hsa-miR-328-5p, hsa-miR-527, hsa-miR-7977, hsa-miR-6862-5p, hsa-miR-4644, hsa-miR-548an, hsa-miR-6511b-5p,
hsa-miR-6849-5p, hsa-miR-4632-3p, hsa-miR-1-3p, hsa-miR-1199-5p, hsa-miR-3171, hsa-miR-6858-5p, hsa-miR-520e-3p, hsa-miR-1271-5p, hsa-miR-6831-5p, hsa-miR-5196-5p, hsa-miR-5584-5p, hsa-let-7a-5p, hsa-miR-30e-5p, hsa-miR-1228-3p, hsa-miR-4723-3p, hsa-miR-31-5p, hsa-miR-6860, hsa-miR-30d-3p, hsa-miR-4713-5p, hsa-miR-3929, hsa-miR-367-3p, hsa-miR-4652-3p, hsa-miR-6508-3p, hsa-miR-186-5p, hsa-miR-3615,
hsa-miR-513a-5p, hsa-miR-4325, hsa-miR-124-5p, hsa-miR-520g-3p, hsa-miR-6779-5p, hsa-miR-6129, hsa-miR-6797-3p, hsa-miR-3614-3p, hsa-miR-548ap-3p, hsa-miR-3194-3p, hsa-miR-371b-5p, hsa-miR-557, hsa-miR-4756-3p, hsa-miR-520c-5p, hsa-miR-4704-3p, hsa-miR-141-3p, hsa-miR-4328, hsa-miR-7704, hsa-miR-520h, hsa-miR-4484, hsa-miR-633, hsa-miR-3191-5p, hsa-miR-6722-3p, hsa-miR-6870-5p, hsa-miR-29b-1-5p,
hsa-miR-4423-5p, hsa-miR-130b-5p, hsa-miR-548au-5p, hsa-miR-5698, hsa-miR-5193, hsa-miR-301b-3p, hsa-miR-4257, hsa-miR-3662, hsa-miR-6124, hsa-miR-8068, hsa-miR-5696, hsa-miR-6821-5p, hsa-miR-6885-3p, hsa-miR-6077, hsa-miR-4525, hsa-miR-514a-3p, hsa-miR-6883-5p, hsa-miR-4701-5p, hsa-miR-548ar-5p, hsa-miR-1224-3p, hsa-miR-942-5p, hsa-miR-6799-5p, hsa-miR-520b-3p, hsa-miR-152-3p, hsa-miR-4762-3p,
hsa-miR-4311, hsa-miR-675-5p, hsa-miR-5006-3p, hsa-miR-548bb-3p, hsa-miR-449c-5p, hsa-miR-6131, hsa-miR-3688-3p, hsa-miR-3620-3p, hsa-miR-100-5p, hsa-miR-6715a-3p, hsa-miR-5693, hsa-miR-1268b, hsa-miR-526b-3p, hsa-miR-4683, hsa-miR-342-5p, hsa-miR-4524b-3p, hsa-miR-3129-3p, hsa-miR-548aq-5p, hsa-miR-22-3p, hsa-miR-6871-5p, hsa-miR-302d-3p, hsa-miR-615-3p, hsa-miR-6805-3p, hsa-miR-335-3p, hsa-miR-6737-5p,
hsa-miR-6778-5p, hsa-miR-8055, hsa-miR-4667-3p, hsa-miR-548aj-5p, hsa-miR-135b-5p, hsa-miR-3616-3p, hsa-miR-593-3p, hsa-miR-939-3p, hsa-miR-532-3p, hsa-miR-125a-5p, hsa-miR-7107-5p, hsa-miR-6817-3p, hsa-miR-523-5p, hsa-miR-4313, hsa-miR-6864-5p, hsa-miR-29a-3p, hsa-miR-205-5p, hsa-miR-190a-5p, hsa-miR-6879-5p, hsa-miR-136-3p, hsa-miR-6076, hsa-miR-140-3p, hsa-miR-4477a, hsa-miR-4772-3p, hsa-miR-665,
hsa-miR-4430, hsa-miR-583, hsa-miR-516a-3p, hsa-miR-548w, hsa-miR-6846-5p, hsa-miR-222-3p, hsa-miR-624-3p, hsa-miR-3934-5p, hsa-miR-6824-3p, hsa-miR-374a-5p, hsa-miR-7109-3p, hsa-miR-664a-5p, hsa-miR-4797-5p, hsa-miR-548ac, hsa-miR-450b-5p, hsa-miR-664b-3p, hsa-miR-1343-3p, hsa-miR-548au-3p, hsa-miR-19b-1-5p, hsa-miR-155-5p, hsa-miR-4427, hsa-miR-145-3p, hsa-miR-5195-3p, hsa-miR-6780a-5p, hsa-miR-4295,
hsa-miR-122-5p, hsa-miR-487a-5p, hsa-miR-6837-5p, hsa-miR-520a-3p, hsa-miR-4743-3p, hsa-miR-377-3p, hsa-miR-302b-5p, hsa-miR-6771-5p, hsa-miR-1304-3p, hsa-miR-433-5p, hsa-miR-548f-5p, hsa-miR-431-5p, hsa-miR-4753-5p, hsa-miR-3154, hsa-miR-7158-5p, hsa-miR-6852-5p, hsa-miR-3672, hsa-miR-6512-3p, hsa-miR-4645-5p, hsa-miR-6865-5p, hsa-miR-504-3p, hsa-miR-145-5p, hsa-miR-204-5p, hsa-miR-572, hsa-miR-6790-5p,
hsa-miR-6502-3p, hsa-miR-548at-5p, hsa-miR-4722-5p, hsa-miR-1206, hsa-miR-6756-5p, hsa-miR-10a-5p, hsa-miR-7106-5p, hsa-miR-4768-3p, hsa-miR-4740-3p, hsa-miR-6864-3p, hsa-miR-4735-5p, hsa-miR-106a-3p, hsa-miR-23b-5p, hsa-miR-6086, hsa-miR-6820-5p, hsa-miR-500b-3p, hsa-miR-6499-3p, hsa-miR-3132, hsa-miR-195-5p, hsa-miR-6859-5p, hsa-miR-548d-5p, hsa-miR-98-5p, hsa-miR-485-5p, hsa-miR-514b-3p, hsa-miR-5010-5p,
hsa-miR-744-3p, hsa-miR-6805-5p, hsa-miR-211-5p, hsa-miR-363-3p, hsa-miR-548j-3p, hsa-miR-3120-3p, hsa-miR-4253, hsa-miR-548ad-5p, hsa-miR-6849-3p, hsa-miR-6884-5p, hsa-miR-5189-5p, hsa-let-7b-5p, hsa-miR-186-3p, hsa-miR-1910-3p, hsa-miR-4640-5p, hsa-miR-2276-5p, hsa-miR-363-5p, hsa-miR-6132, hsa-miR-4438, hsa-miR-423-3p, hsa-miR-6758-5p, hsa-miR-6895-5p, hsa-miR-5589-5p, hsa-miR-3681-5p, hsa-miR-4323,
hsa-miR-548o-5p, hsa-miR-4476, hsa-miR-4664-5p, hsa-miR-6130, hsa-miR-26a-5p, hsa-miR-615-5p, hsa-miR-3622b-5p, hsa-miR-30a-5p, hsa-miR-9-5p, hsa-miR-4298, hsa-miR-146b-3p, hsa-miR-7974, hsa-miR-1911-3p, hsa-miR-6881-3p, hsa-miR-4286, hsa-miR-4717-5p, hsa-miR-936, hsa-miR-1972, hsa-miR-522-3p, hsa-miR-33a-3p, hsa-miR-625-5p, hsa-miR-519d-3p, hsa-miR-148a-3p, hsa-miR-6807-5p, hsa-miR-361-5p,
hsa-miR-1260b, hsa-miR-7151-3p, hsa-miR-20a-3p, hsa-miR-7854-3p, hsa-miR-302a-3p, hsa-miR-6801-3p, hsa-miR-19a-3p, hsa-miR-6886-5p, hsa-miR-548b-5p, hsa-miR-491-5p, hsa-miR-4723-5p, hsa-miR-214-5p, hsa-miR-1207-5p, hsa-miR-551b-5p, hsa-miR-487b-3p, hsa-miR-375-3p, hsa-miR-6892-3p, hsa-miR-8053, hsa-miR-629-3p, hsa-miR-510-5p, hsa-miR-6127, hsa-miR-1273h-5p, hsa-miR-1908-5p, hsa-miR-203a-5p, hsa-miR-346,
hsa-miR-4712-3p, hsa-miR-4294, hsa-miR-34b-5p, hsa-miR-5011-3p, hsa-miR-130a-3p, hsa-miR-1268a, hsa-miR-1909-3p, hsa-miR-423-5p, hsa-miR-659-5p, hsa-miR-4691-5p, hsa-miR-8085, hsa-miR-154-5p, hsa-miR-4290, hsa-miR-9500, hsa-miR-519c-3p, hsa-miR-628-3p, hsa-miR-4726-5p, hsa-miR-302c-5p, hsa-miR-6847-5p, hsa-miR-3652, hsa-miR-873-5p, hsa-miR-2276-3p, hsa-miR-3714, hsa-miR-663a, hsa-miR-32-3p,
hsa-miR-548h-5p, hsa-miR-92a-2-5p, hsa-miR-1285-5p, hsa-miR-548aq-3p, hsa-miR-29c-5p, hsa-miR-5089-5p, hsa-miR-4478, hsa-miR-297, hsa-miR-4435, hsa-miR-646, hsa-miR-676-5p, hsa-miR-432-5p, hsa-miR-18a-3p, hsa-miR-4693-5p, hsa-miR-17-3p, hsa-miR-342-3p, hsa-miR-4769-3p, hsa-miR-6868-3p, hsa-miR-548c-3p, hsa-miR-214-3p, hsa-miR-6126, hsa-miR-3691-5p, hsa-miR-7109-5p, hsa-miR-548bb-5p, hsa-miR-3941,
hsa-miR-2681-3p, hsa-miR-8064, hsa-miR-548az-3p, hsa-miR-6792-3p, hsa-miR-302b-3p, hsa-miR-574-5p, hsa-miR-1276, hsa-miR-520d-3p, hsa-miR-200a-3p, hsa-miR-5691, hsa-miR-4728-5p, hsa-miR-548a-3p, hsa-miR-3680-3p, hsa-miR-3689f, hsa-miR-508-5p, hsa-miR-6769b-3p, hsa-miR-424-3p, hsa-miR-139-5p, hsa-miR-500a-3p, hsa-miR-3135b, hsa-miR-507, hsa-miR-6089, hsa-miR-23a-5p, hsa-miR-125b-1-3p, hsa-miR-626,
hsa-miR-652-5p, hsa-miR-4727-5p, hsa-miR-518c-5p, hsa-miR-6790-3p, hsa-miR-642a-5p, hsa-miR-143-3p, hsa-miR-24-3p, hsa-miR-185-5p, hsa-miR-1322, hsa-miR-218-5p, hsa-miR-6856-5p, hsa-miR-548ae-5p, hsa-miR-4533, hsa-miR-582-5p, hsa-miR-5699-5p, hsa-miR-6868-5p, hsa-miR-1277-5p, hsa-miR-1229-5p, hsa-miR-6134, hsa-miR-483-5p, hsa-miR-766-3p, hsa-miR-552-5p, hsa-miR-6073, hsa-miR-4767, hsa-miR-371a-5p,
hsa-miR-148b-3p, hsa-miR-3133, hsa-miR-1229-3p, hsa-miR-424-5p, hsa-miR-17-5p, hsa-miR-3179, hsa-miR-509-3p, hsa-miR-3129-5p, hsa-miR-1234-3p, hsa-miR-128-1-5p, hsa-miR-3655, hsa-miR-20a-5p, hsa-miR-6873-3p, hsa-miR-548aw, hsa-miR-513b-5p, hsa-miR-4793-5p, hsa-miR-3660, hsa-miR-19a-5p, hsa-miR-5197-3p, hsa-miR-6778-3p, hsa-miR-544a, hsa-let-7c-5p, hsa-miR-422a, hsa-miR-487b-5p, hsa-miR-764,
hsa-miR-4736, hsa-miR-548a-5p, hsa-miR-105-3p, hsa-miR-4632-5p, hsa-miR-302d-5p, hsa-miR-7-1-3p, hsa-miR-411-5p, hsa-miR-7106-3p, hsa-miR-1976, hsa-miR-548t-5p, hsa-miR-5681a, hsa-miR-6818-5p, hsa-miR-6732-3p, hsa-miR-6809-3p, hsa-miR-199b-3p, hsa-miR-6501-5p, hsa-miR-449b-3p, hsa-miR-6780a-3p, hsa-miR-567, hsa-miR-302f, hsa-miR-4698, hsa-miR-6875-5p, hsa-miR-519c-5p, hsa-miR-497-5p, hsa-miR-106b-5p,
hsa-miR-512-3p, hsa-miR-6893-5p, hsa-miR-4665-5p, hsa-miR-4804-3p, hsa-miR-6079, hsa-miR-4786-5p, hsa-miR-4794, hsa-miR-4497, hsa-miR-7160-5p, hsa-miR-107, hsa-miR-183-3p, hsa-miR-493-3p, hsa-miR-6867-5p, hsa-miR-99a-3p, hsa-miR-92b-3p, hsa-miR-6791-5p, hsa-miR-627-3p, hsa-miR-3614-5p, hsa-miR-370-5p, hsa-miR-490-3p, hsa-miR-500a-5p, hsa-miR-548ag, hsa-miR-147a, hsa-miR-4637, hsa-miR-509-5p,
hsa-miR-518d-5p, hsa-miR-4649-3p, hsa-miR-23b-3p, hsa-miR-8076, hsa-miR-892a, hsa-miR-4677-3p, hsa-miR-4757-5p, hsa-miR-378g, hsa-miR-29c-3p, hsa-miR-6821-3p, hsa-miR-548x-3p, hsa-miR-6514-3p, hsa-miR-4681, hsa-miR-8073, hsa-miR-3927-3p, hsa-miR-4437, hsa-miR-4306, hsa-miR-944, hsa-miR-6814-3p, hsa-miR-4778-3p, hsa-miR-190a-3p, hsa-miR-4451, hsa-miR-4659a-3p, hsa-miR-654-3p, hsa-miR-4638-5p,
hsa-miR-26b-5p, hsa-miR-3124-3p, hsa-miR-6812-3p, hsa-miR-6781-3p, hsa-miR-6749-3p, hsa-miR-5003-5p, hsa-miR-6740-3p

microRNA set: Golgi lumen (GO:0005796)
